Organism: Danio rerio
Source: Gene Ontology annotations
Aspect: biological process
Evidence codes: IMP mutant phenotype

Genes annotated directly (1):
- dzank1 (double zinc ribbon and ankyrin repeat domains 1): involved in, IMP PMID:21873635

Further genes annotated to more specific terms (25):
aldh7a1 alkbh5 bicd1a borcs5 cep131 cpsf6 creb3l2 dennd10 dnajc13 gripap1 inpp5f mcoln1a msna msnb ncbp2 nkd1 npc1 oaz1a oaz1b pln1 rab11fip3 rab25a tmem53 tmem97 yipf5

GO term: regulation of intracellular transport
Any process that modulates the frequency, rate or extent of the directed movement of substances within cells.
Identifier: GO:0032386
Parent terms: is a regulation of transport; is a regulation of cellular localization
Regulates: regulates intracellular transport
Child terms with annotated genes: regulation of intracellular lipid transport (2); negative regulation of intracellular transport (4); positive regulation of intracellular transport (7); regulation of intracellular protein transport (6); regulation of nucleocytoplasmic transport (5); regulation of ER to Golgi vesicle-mediated transport (2); regulation of recycling endosome localization within postsynapse (1); regulation of calcium ion import into sarcoplasmic reticulum (1); regulation of organelle transport along microtubule (1); regulation of vacuolar transport (1); regulation of early endosome to late endosome transport (4); regulation of retrograde axon cargo transport (1); regulation of endocytic recycling (5)
